CatSper complex
Homo sapiens, Harmonizome dataset GO Cellular Component Annotations 2025

A sperm-specific voltage-gated calcium channel that controls the intracellular calcium ion concentration and, thereby, the swimming behavior of sperm. Consists of a heteromeric tetramer surrounding a calcium ion- selective pore. May also contain additional auxiliary subunits. (Gene Ontology, GO_0036128)

Link: http://amigo.geneontology.org/amigo/term/GO:0036128
Set type: cellular component
Association: gene-cellular component associations from curated gene annotations
Measurement: association by literature curation

Genes (14):
CATSPER2, CATSPERG, HSPA2, CATSPER4, CATSPERH, CATSPERT, CATSPERB, CATSPERE, CATSPERQ, CATSPERZ, CATSPERD, CATSPER1, EFCAB9, CATSPER3
